Organism: Mus musculus
Source: Gene Ontology annotations
Aspect: molecular function
Evidence codes: IBA biological aspect of ancestor; IDA direct assay; IEA electronic annotation; ISO sequence orthology; ISS sequence or structural similarity

Genes annotated directly (6):
- Slc1a4 (solute carrier family 1 (glutamate/neutral amino acid transporter), member 4): enables, IDA PMID:14622120; IBA; IEA
- Slc1a6 (solute carrier family 1 (high affinity aspartate/glutamate transporter), member 6): enables, ISS; IEA; ISO
- Slc13a3 (solute carrier family 13 (sodium-dependent dicarboxylate transporter), member 3): enables, ISO
- Slc1a1 (solute carrier family 1 (neuronal/epithelial high affinity glutamate transporter, system Xag), member 1): enables, IEA; ISO
- Ucp2 (uncoupling protein 2 (mitochondrial, proton carrier)): enables, ISS; IEA; ISO
- Slc1a5 (solute carrier family 1 (neutral amino acid transporter), member 5): enables, IDA PMID:14622120; IBA; ISO; IEA

Genes annotated directly: enables, IBA (4):
Slc25a12 Slc25a13 Slc25a18 Slc25a22

GO term: L-aspartate transmembrane transporter activity
Enables the transfer of L-aspartate from one side of a membrane to the other. L-aspartate is the anion derived from aspartic acid.
Identifier: GO:0015183
Parent terms: is a acidic amino acid transmembrane transporter activity; is a L-amino acid transmembrane transporter activity; is a C4-dicarboxylate transmembrane transporter activity
Child terms with annotated genes: aspartate:glutamate, proton antiporter activity (2)
